condensed chromosome kinetochore (GO:0000777)
Caenorhabditis elegans, WormEnrichr library GO Cellular Component 2018

Set type: genes annotated to a Gene Ontology cellular component

Genes (19):
bub-1 hcp-1 him-10 kbp-1 kbp-2 kbp-3 kbp-4 kbp-5 klp-7 knl-2 knl-3 mdf-2 mel-28 mis-12 ndc-80 npp-15 pch-2 san-1 ska-1
